Organism: Homo sapiens
Source: singleCellBase
Tissue: Brain

Markers, PMID 31619793 (39):
CDO1, WLS, TTYH1, CCN1, VIM, RSPO1, WNT7B, ZIC4, RSPO3, CNN3, LHFPL6, RFX4, NES, TPBG, CRB2, RPL6, NTRK2, KLHDC8B, CCND1, CD99, CLU, HES1, CXCR4, RP3-395M20.12, ZNF503,
SPARC, MEST, FAM181A, TPPP3, CCN2, SOX3, HES4, PAX3, RSPO2, ZFP36L1, L, TRH, ZIC1, RCN1

Cell type: Nsc_radial glia, Brain
Papers: Organoid single-cell genomic atlas uncovers human-specific features of brain development
